# inositol phosphate metabolic process

Organism: Drosophila melanogaster
Source: Gene Ontology annotations
Aspect: biological process
Evidence codes: IDA direct assay

The chemical reactions and pathways involving inositol phosphate, 1,2,3,4,5,6-cyclohexanehexol, with one or more phosphate groups attached.

Genes annotated directly (1):
- Aps (Aps pyrophosphatase): involved in, IDA PMID:20394834

Further genes annotated to more specific terms (6):
- IP3K1 (Inositol 1,4,5-triphosphate kinase 1)
- IP3K2 (Inositol 1,4,5-triphosphate kinase 2)
- Ip6k (Inositol hexakisphosphate kinase)
- Ipk1 (Inositol phosphate kinase 1)
- Ipk2 (Inositol phosphate kinase 2)
- l(1)G0196 (lethal (1) G0196)

Identifier: GO:0043647
Synonyms: inositol phosphate metabolism
Parent terms: is a organophosphate metabolic process; is a polyol metabolic process
Child terms with annotated genes: inositol phosphate biosynthetic process (6); diphosphoinositol polyphosphate metabolic process (1); inositol phosphate catabolic process (1)
